Organism: Drosophila melanogaster
Source: FlyBase phenotype annotations (phenotypic class, or the anatomical structure affected)

Genes whose perturbation gives this phenotype (4):
- cdm (cadmus): cdm<164> PMID:19403829; cdm<177> PMID:19403829
- dlg1 (discs large 1): dlg1<7> (larval stage) PMID:18171947; dlg1<6> PMID:8793296; dlg1<6> PMID:8893021; 3 more
- dnc (dunce): Pde4<dnc-M14> PMID:10818133
- wg (wingless): wg<l-12> PMID:12419243

Phenotype: postsynaptic membrane
